Organism: Candida tropicalis MYA-3404
Source: Gene Ontology annotations
Aspect: molecular function
Evidence codes: IEA electronic annotation

Genes annotated directly (1):
- CTRG_01920 (uncharacterized protein): enables, IEA

GO term: glycerol-3-phosphate O-acyltransferase activity
Catalysis of the reaction: an acyl-CoA + sn-glycerol 3-phosphate = a 1-acyl-sn-glycero-3-phosphate + CoA.
Identifier: GO:0004366
Parent terms: is a acyltransferase activity, transferring groups other than amino-acyl groups
